Disease: mitochondrial complex IV deficiency nuclear type 2
Species: Rattus norvegicus
Database: Alliance of Genome Resources disease annotations
Description: A COX deficiency, infantile mitochondrial myopathy that has material basis in compound heterozygous mutation in the SCO2 gene on chromosome 22q13.
Identifier: DOID:0080357
Synonyms: CEMCOX1; fatal infantile cardioencephalomyopathy due to cytochrome c oxidase deficiency 1; fatal infantile cytochrome c oxidase deficiency with cardioencephalomyopathy; MC4DN2
Parent terms: is a COX deficiency, infantile mitochondrial myopathy; is a autosomal recessive disease
Evidence codes: IEA electronic annotation

Associated genes (1):
- Tymp (thymidine phosphorylase): implicated via orthology, IEA based on SCO2 (Hsa)
